# protein-disulfide reductase (glutathione) activity

Organism: Canis lupus familiaris
Source: Gene Ontology annotations
Aspect: molecular function
Evidence codes: IBA biological aspect of ancestor; IEA electronic annotation

Catalysis of the reaction: 2 glutathione + protein-disulfide = glutathione disulfide+ protein-dithiol.

Genes annotated directly (3):
- DNAJC10 (DnaJ heat shock protein family (Hsp40) member C10): enables, IEA
- LOC119868760 (thioredoxin domain-containing protein 12-like): enables, IEA; IBA
- CLIC3 (chloride intracellular channel 3): enables, IEA

Identifier: GO:0019153
Synonyms: protein-disulphide reductase (glutathione) activity
Parent terms: is a protein-disulfide reductase activity; is a oxidoreductase activity, acting on a sulfur group of donors, disulfide as acceptor
